# heme A biosynthetic process

Organism: Candidozyma auris
Source: Gene Ontology annotations
Aspect: biological process
Evidence codes: IEA electronic annotation

The chemical reactions and pathways resulting in the formation of heme A, a derivative of heme found in cytochrome aa3.

Genes annotated directly (1):
- CJI97_002524: acts upstream of or within, IEA

Identifier: GO:0006784
Synonyms: haem A biosynthesis; haem A biosynthetic process; heme A anabolism; heme A biosynthesis; heme A formation; heme A synthesis
Parent terms: is a heme biosynthetic process
